Organism: Homo sapiens
Source: MSigDB 2026.2.Hs, GO biological process

Members (12):
SIRT2, PARD3, TTC36, WNK3, DMTN, CADM4, IRGM, MAPK1, STOX1, UBE2K, TRIM6, EGF

Set: GOBP_REGULATION_OF_PEPTIDYL_THREONINE_PHOSPHORYLATION
regulation of peptidyl-threonine phosphorylation
Exact source: GO:0010799
